GO term: 3'(2'),5'-bisphosphate nucleotidase activity
Species: Mus musculus
Database: Gene Ontology annotations
Description: Catalysis of the reaction: adenosine 3',5'-bisphosphate + H2O = adenosine 5'-phosphate + phosphate.
Identifier: GO:0008441
Synonyms: 3'(2'),5' bisphosphate nucleotidase activity
Parent terms: is a nucleotidase activity
Aspect: molecular function
Evidence codes: EXP inferred from experiment; IBA biological aspect of ancestor; IDA direct assay; IEA electronic annotation; ISO sequence orthology

Genes annotated directly (2):
- Bpnt1 (3'(2'), 5'-bisphosphate nucleotidase 1): enables, IDA PMID:10224133; IEA; IBA; ISO
- Bpnt2 (3'(2'), 5'-bisphosphate nucleotidase 2): enables, EXP PMID:18695242; IEA
